Organism: Homo sapiens
Source: Harmonizome dataset PFOCR Pathway Figure Associations 2024
Set type: pathway
Association: protein-pathway associations extracted from figures in published literature
Measurement: association by literature curation

Genes (49):
- MAL (mal, T cell differentiation protein (MAL blood group))
- NUP50 (nucleoporin 50)
- CDC45 (cell division cycle 45)
- STAG2 (STAG2 cohesin complex component)
- SKP2 (S-phase kinase associated protein 2)
- STAG1 (STAG1 cohesin complex component)
- MTBP (MDM2 binding protein)
- NUP54 (nucleoporin 54)
- RNPS1 (RNA binding protein with serine rich domain 1)
- NUP214 (nucleoporin 214)
- PCNA (proliferating cell nuclear antigen)
- TRIP13 (thyroid hormone receptor interactor 13)
- ATRX (ATRX chromatin remodeler)
- RAD21 (RAD21 cohesin complex component)
- MAGOH (mago homolog, exon junction complex subunit)
- NUP133 (nucleoporin 133)
- SAP18 (Sin3A associated protein 18)
- BUB3 (BUB3 mitotic checkpoint protein)
- NUP188 (nucleoporin 188)
- NUP205 (nucleoporin 205)
- E2F1 (E2F transcription factor 1)
- DBF4 (DBF4-CDC7 kinase regulatory subunit)
- THOC7 (THO complex subunit 7)
- CDK2 (cyclin dependent kinase 2)
- NES (nestin)
- NMD3 (NMD3 ribosome export adaptor)
- TICRR (TOPBP1 interacting checkpoint and replication regulator)
- SMC3 (structural maintenance of chromosomes 3)
- CDC25A (cell division cycle 25A)
- NUP85 (nucleoporin 85)
- EIF4A3 (eukaryotic translation initiation factor 4A3)
- CDC7 (cell division cycle 7)
- NIPBL (NIPBL cohesin loading factor)
- RAN (RAN, member RAS oncogene family)
- SENP2 (SUMO specific peptidase 2)
- NUP37 (nucleoporin 37)
- MDM2 (MDM2 proto-oncogene)
- WAPL (WAPL cohesin release factor)
- NUP62 (nucleoporin 62)
- THOC2 (THO complex subunit 2)
- NUP43 (nucleoporin 43)
- POM121 (POM121 transmembrane nucleoporin)
- NDC1 (NDC1 transmembrane nucleoporin)
- PHAX (phosphorylated adaptor for RNA export)
- SEC13 (SEC13 homolog, nuclear pore and COPII component)
- SMAD4 (SMAD family member 4)
- THOC6 (THO complex subunit 6)
- MAU2 (MAU2 sister chromatid cohesion factor)
- NUP155 (nucleoporin 155)

Gene list: PMC11011430__F5
Signaling pathways upregulated in higher Gleason grade groups (Pathway Figure Optical Character Recognition, )
Study: PMC11011430
Link: https://pfocr.wikipathways.org/figures/PMC11011430__F5.html
